Organism: Homo sapiens
Source: Enrichr library Rummagene signatures
Set type: gene sets mined from supplementary tables of open-access papers
Resource: https://rummagene.com/

Labelled down (253):
ABHD16B, ACO2, ACTN1, ACTN4, ADAM9, AGAP2, AGBL5, AIMP2, AKT1, AKTIP, ANPEP, ANXA1, ANXA2, ANXA2P2, ANXA5, AP3D1, APP, ARG2, ARSG, ASPH, ATP2B4, ATP6V1C2, AUNIP, AXL, BASP1,
BCAT1, BEX3, BIRC5, BOP1, BRD7, BRF1, BRF2, CALD1, CALM3, CALR, CALU, CANX, CARM1, CCDC80, CCDC85B, CCND1, CDC37, CEBPZ, CENPF, CENPO, CEP63, CEPT1, CERKL, CHKA, CIITA,
CKAP4, CLIC4, CLVS1, COL1A2, COL4A2, COL6A1, COL6A2, COL6A3, CP, CSGALNACT1, CYFIP1, DKK3, DPF1, DPF3, DYNLRB1, ECM1, EFEMP1, EIF4G1, EMILIN1, ERN2, EXOSC9, FAM151A, FAM20C, FBLN1, FBXL13,
FCMR, FGF1, FGF14, FGF5, FKBP10, FLII, FLNA, FN1, FST, FSTL1, FUT8, FUZ, GABPA, GDF9, GJD3, GNAS, GNB2, GNB3, GNPTG, GPC1, GPR137, H1-0, HAS2, HMG20B, HMGA1,
HMGN2, HNRNPUL1, HSP90AA1, HSP90AA4P, HSP90B1, HSP90B2P, IGFBP3, IGFBP4, IGFBP5, IL6ST, ITFG2, ITGA6, ITGB1, ITGB5, JCAD, JMJD8, KANK2, KIF1C, KMO, KRR1, LAMA4, LAMB2, LAMC1, LDHB, LDLRAD2,
LIMA1, LOXL1, LOXL2, LRP1, MAP3K15, MAP4K4, MAPK8, MED31, MESD, MET, MKI67, MMACHC, MMP1, MMP14, MROH8, MSN, MTIF3, MXD3, MXRA8, MYH11, MYH9, MYL6, MYL9, MYLK, MYO1C,
NAV2, NCLN, NIBAN2, NPRL3, NR1D1, NSD2, NUDT6, ODAD3, OGG1, OXNAD1, OXTR, P4HB, PABIR3, PCSK7, PDAP1, PDCD4, PDHX, PDIA4, PDIA6, PFN1, PHAF1, PHLDA1, PIK3CD, PITPNA, PKM,
PKMYT1, PLD4, PLK1, PMCH, PMCHL1, PMCHL2, PMS1, POLG, PPIB, PPT1, PRICKLE3, PRKCZ, PSMD2, PTGES3, PTMS, PTOV1, PTPRF, PTX3, PXDN, PYROXD1, RAD17, RER1, RHCE, RHD, RMND5B,
RNF207, RNF214, RTN4, RUVBL1, SAMD3, SERPINE1, SERPINH1, SLC12A6, SLC15A3, SLC19A1, SLC25A35, SLC5A6, SLC9B1, SMPD3, SMS, SNAP47, SNRPB, SNX22, SPARC, SRGN, SRP14, STAB1, SZT2, TAF10, TAF5,
TAGLN2, TGOLN2, THBS1, THY1, TIMP1, TIMP3, TLCD3A, TLE5, TLN1, TMEM140, TMEM255B, TMPO, TNC, TNFSF8, TOX4, TPD52L2, TPM1, TPM4, TTYH3, TUBA1C, TXNRD2, USP47, VIM, VPS9D1, WDR1,
WDR20, YWHAZ, ZBTB46

Set: PMC8109836-ppat.1009567.s011.xlsx-deseq2 CTRL Anti DOWN-GeneName
Study: PMC8109836
